# positive regulation of action potential

Organism: Gallus gallus
Source: Gene Ontology annotations
Aspect: biological process
Evidence codes: IBA biological aspect of ancestor

Any process that activates or increases the frequency, rate or extent of action potential creation, propagation or termination. This typically occurs via modulation of the activity or expression of voltage-gated ion channels.

Genes annotated directly (1):
- NPS (neuropeptide S): involved in, IBA

Identifier: GO:0045760
Synonyms: up regulation of action potential; up-regulation of action potential; upregulation of action potential
Parent terms: is a positive regulation of biological process; is a regulation of action potential
Regulates: positively regulates action potential
